DEAF1 (DEAF1 transcription factor)
Homo sapiens, ChEA3, GTEx co-expression library

Content: the 300 genes whose expression follows the factor's most closely across GTEx samples

Co-expressed genes (300):
HSD11B1L, JPH3, MAP3K10, SNPH, CA11, SEPTIN3, CACNG7, BRSK1, CASKIN1, STMN3, RUNDC3A, PDZD4, KCNN1, NCS1, CPNE6, RNF208, DLGAP3, ENTREP2, PACSIN1, LRRC4B, ELFN2, SMIM45, DLG4, KCNK4, FBXO41,
FXYD7, DPF1, TTC9B, MAPK8IP2, BTBD2, GDAP1L1, CTNND2, ADGRB2, DLG2, AGAP3, LMTK3, KIF1A, CEND1, SEPTIN5, SHANK1, RIMS4, NSMF, KIF5C, CTNNA2, KCNH3, FSD1, PALM, BRINP1, CSPG5, PPP1R9B,
JPH4, ADGRB1, CELF5, APBA1, APC2, REEP2, HPCAL4, GNG3, NANOS3, TTBK1, TAGLN3, CELF4, NYAP1, MAP1A, ATP6V0E2, B3GAT1, CDIP1, CDK5, NRSN2, IDS, ARNT2, SEMA6B, MIR9-2HG, RASL10A, ABHD8,
KBTBD11, LANCL2, FBLL1, ASPNAT, KCNQ2, SYT3, SERP2, PHACTR3, CDK5R1, NRG3, GPM6A, ASPHD1, CCDC106, ASIC2, ASTN1, CAMK2N1, CEP15, VSTM2B, PLPPR5, TSPOAP1, CADM2, DSCAM, FAIM2, PLPPR3, ARHGDIG,
ATCAY, DLL3, TNR, DGKZ, SYN1, SHISA7, FOXG1, KCNIP1, B4GALNT4, SCAMP5, SMIM10L2B, PGBD5, C2orf80, TMEM59L, FKBP1B, GNAO1, KIAA0319, SCG3, ZDHHC22, PSD, PIANP, NLGN3, EPB41L1, NPM2, LSAMP,
TSPAN7, CHRNB2, MORN4, BCAN, MT3, DOK6, KIF3C, AGAP2, PPP2R2B, SMIM10L2A, FAM168A, BRINP2, SNCB, PPP2R2C, LINGO1, SNX32, RAPGEF4, SLC6A1, SNTG1, APBA2, GABRA2, KCNAB2, DCLK2, BEX2, SERGEF,
FDX2, ADGRA1, GRIA3, GRIN1, RAB6B, PRKAR1B, CACNG3, STK32C, SEZ6L, LINC01114, ASIC1, FBXL16, CAMK2A, ARF3, NR4A2, MCF2L2, KIF5A, MAP2, FAM171A2, CGREF1, NCAN, FAM171B, GRIA2, ACSL6, APC,
RAB3A, VAMP2, SULT4A1, LYRM9, TFPT, MAPT, PRRT1, FAM107A, LRRTM2, MAPK10, WSB2, C1QL2, FBXO2, NALF1, CNIH2, RGS7, BEX4, ARHGEF4, PPFIA2, ARL6IP1, YWHAE, LGI1, KCNIP4, GDAP1, CHST1,
AMZ1, OLFM1, PIN1, POU3F3, SLC25A23, RALYL, TMEM132A, WASF3, NPAS3, LHFPL3, IQSEC2, BEX5, CSMD1, SCD5, MIR9-1HG, RNFT2, PNMA8B, SYN2, NRSN1, SV2A, GPRIN1, LY6H, LINC01574, NAT14, PTPRZ1,
GAP43, LHX2, LRRC3B, FAM120A2P, PANX2, CACNG8, SYNGR3, PTPRA, MED29, GDI1, BAALC, CLEC2L, NCAM2, GABBR1, VXN, STUM, ZNF428, MGAT5B, FMN2, ERC2, GNB1, ADCY8, NOVA2, PRKCG, TNPO2,
AJAP1, HHIPL1, AIFM3, SFXN5, TPPP, GRID1, PHYHIPL, RNF187, CPLX1, MMP17, RIPPLY2, NDRG2, PPP1R3F, KCNJ9, CRB1, PHF24, LINC01122, MYT1L, FAM181B, TCEAL5, BEND6, CRMP1, HCN2, SVOP, SAMD14,
CDK5R2, CHST10, LIMK1, AGAP1, GRIK4, THRA, NAPB, TCEAL2, PANTR1, TUBB2A, TNK2, SLC17A7, MAP7D2, DCX, CSMD3, NDP, KCNQ3, CPT1C, ADAP1, SLC25A22, BAIAP2-DT, ALDOC, PFN2, CLIP3, DPP10
